PMC9546619-pnas.2117175119.sd08.xlsx-Peptide Table-BNPAGE No DUB ZUP1
Homo sapiens, Enrichr library Rummagene transcription factors

Study: PMC9546619
Set type: gene sets mined from supplementary tables of open-access papers
Resource: https://rummagene.com/

Genes (23):
- TRADD (TNFRSF1A associated via death domain)
- TAB2 (TGF-beta activated kinase 1 (MAP3K7) binding protein 2)
- IKBKB (inhibitor of nuclear factor kappa B kinase subunit beta)
- CYLD (CYLD lysine 63 deubiquitinase)
- TAB3 (TGF-beta activated kinase 1 (MAP3K7) binding protein 3)
- TRAF2 (TNF receptor associated factor 2)
- RNF31 (ring finger protein 31)
- BIRC3 (baculoviral IAP repeat containing 3)
- TAB1 (TGF-beta activated kinase 1 (MAP3K7) binding protein 1)
- AZI2 (5-azacytidine induced 2)
- SHARPIN (SHANK associated RH domain interactor)
- IKBKE (inhibitor of nuclear factor kappa B kinase subunit epsilon)
- TRAF3 (TNF receptor associated factor 3)
- TRAF6 (TNF receptor associated factor 6)
- UBASH3B (ubiquitin associated and SH3 domain containing B)
- IKBKG (inhibitor of nuclear factor kappa B kinase regulatory subunit gamma)
- TRAF1 (TNF receptor associated factor 1)
- SPATA2 (spermatogenesis associated 2)
- RIPK1 (receptor interacting serine/threonine kinase 1)
- BIRC2 (baculoviral IAP repeat containing 2)
- TBK1 (TANK binding kinase 1)
- TANK (TRAF family member associated NFKB activator)
- CHUK (component of inhibitor of nuclear factor kappa B kinase complex)
